Transcription factor: NR2F6 (nuclear receptor subfamily 2 group F member 6)
Species: Homo sapiens
Database: ChEA3 tissue library, lung
Content: genes co-expressed with the factor in samples of this tissue

Co-expressed genes (300):
GIPC1, FBXL19, ZNF787, SCAF1, SCRIB, SLC2A4RG, AGRN, REPIN1, TRAF7, SLC25A10, SLC33A2, SACK1H, ZNF865, ZNF768, MEX3D, ECI1, PKP3, ZNF598, NELFB, ESRRA, PCNX3, PPP1R14B, RABL6, B3GNT3, TMEM250,
DYNC2I2, MISP, BCL9L, CENPB, NACC1, RCC1L, LRP5, KRT8, DDX54, MRPS34, GPS1, SOX12, PYCR1, SAPCD2, DVL1, MEN1, CANT1, NAT14, U2AF2, AHCY, NHSL3, SPINT2, IER5L, POLRMT, CAPN15,
KRT18, RPL8, IFRD2, MGAT4B, BOP1, RAI1, MRPL12, PTPA, BTBD2, TTLL12, KLF16, UBALD1, PPP1R16A, BCAN, ZNF205, C8orf82, GJD3, PLCB3, ALYREF, PDF, TRMT61A, RP11-757F18.3, TRAF4, CAPN1, IRAK1,
TRIM47, MLST8, DNAAF5, TMEM54, KRT7, SLC52A2, LMTK3, ISOC2, REEP6, VARS1, ZMYND19, SPINDOC, INTS1, RPUSD1, ATAD3A, HSF1, MROH6, LAMA5, PRPF19, PIK3R2, JPT2, KRT80, CCT7, NME2, HMGA1,
TKT, ZNF512B, TMEM184B, NIPSNAP1, COASY, AXIN1, LRRC45, ACTN4, TCF3, TSEN34, TSSK5P, RNF26, AHSA1, SCYL1, ATIC, TELO2, BAG6, RAB34, PUF60, CHPF, CYC1, TRAP1, TBL3, FAM234A, MDH2,
PPP6R1, LRRC42, TRIM28, CDC42EP1, PTPRH, POLD1, MARK2, RBBP8NL, TOR4A, SSH3, MACROD1, CORO1B, ADRM1, SART1, EEF1G, RIPK4, PANX2, YTHDF1, LMNB2, SHB, DBNDD1, ARHGEF16, SLC25A22, ACTG1, ENDOG,
MZT2B, MTA1, NTHL1, PPP1R26, RPS6KA4, PAK4, FOXK2, KRT19, ABTB2, KLC2, CARM1, ZNF777, SNRPB, TPRN, RAC3, TNNT1, INHBB, RHBDL1, FGFRL1, GANAB, YDJC, SLC7A5, TAF6L, RCC2, PRR22,
EFNA2, PTBP1, WNT7B, JUP, CHERP, BAIAP2L1, GFER, MSL3B, RECQL4, BYSL, DECR2, DUS1L, PGLS, P4HB, MAZ, FLYWCH2, LARP1, HDGF, CBX8, CTXN1, LTBP3, AJUBA, PRR12, SNX8, ARHGAP39,
RFNG, TNFRSF12A, CPTP, TSR3, RAB15, HSPBP1, AKT1S1, CLUH, GNB2, SSRP1, RNF40, THAP4, MYPOP, SLC4A2, AP3D1, PELP1, STOML2, GCN1, MRPL28, UBQLN4, ZBTB12, CEP170B, HNRNPUL2-BSCL2, DAGLA, YKT6,
TMEM238, CNOT3, ANKS6, AP1S1, KEAP1, SLC27A4, PES1, SENP3, ABHD16B, SPR, MRPL38, PRSS22, DOK7, TPD52L2, SARS2, ANTKMT, TK1, MOGS, SMARCB1, WIZ, FAAP100, FSCN1, LASP1, SMYD5, ZNF784,
EIF4G1, POLD2, PAQR4, NECTIN2, TRIP6, RAVER1, SLC25A39, HNRNPL, SLC29A2, SNRPA, STRN4, ENTPD6, ENTPD2, ADISSP, ZNF282, LONP1, NIBAN2, EPS8L2, SAMD1, LRFN4, TARBP2, TMEM141, SIX5, GIT1, JPT1,
EEF1A2, EPHA2, PRMT2IP, KHSRP, PPM1G, FBRSL1, ATXN7L3, CCT5, G6PD, MEIS3P1, ENTR1, RCCD1, MRGBP, GALE, ZNF628, DAG1, STUB1, LSR, AL135787.1, SRMS, USP5, MCAT, EPN3, FSCN2, PPIL1
